# LINC01402

Organism: Homo sapiens
Source: Enrichr library lncHUB lncRNA Co-Expression
Set type: genes whose expression correlates most with the named gene across public RNA-seq samples
Resource: https://amp.pharm.mssm.edu/lnchub/

Genes (100):
ABCD2, ACACB, ACVR1C, ADIPOQ, AICDA, AOC3, AQP7, BTNL9, C14orf180, CALCOCO1, CARF, CBX7, CCDC191, CCDC30, CCDC69, CD300LG, CD36, CFAP70, CFAP91, CIDEA, CIDEC, CLK1, CLK4, COLQ, CREBRF,
DENND6B, DNAJC27, DNAJC5B, DPT, EBF1, ECM2, ELMOD3, EZH1, FAM194C, FHL1, FNBP1, FZD4, GCSAM, GPAM, GPBP1, GPD1, GPR146, GTF2IRD2, GTF2IRD2B, HELQ, IL40, ISCU, JADE1, KCNIP2, KLHDC1,
KRTAP19-8, LEP, LGALS12, LIPE, LPL, MAT2B, MMD, MTERF2, N4BP2L1, NIPSNAP3B, NPHP3, OGA, PALMD, PCOLCE2, PJVK, PLIN1, PLIN4, PNISR, PNPLA2, POLI, PPWD1, PRKAR2B, RABL2A, RDH5, RILPL2,
RNPC3, RSRP1, SEMA3G, SIK2, SLC19A3, SPEF2, SRSF5, STAT5B, SYNE3, TCTN1, TRARG1, TTLL3, TXNIP, TYK2, WDR19, ZFP2, ZMAT1, ZNF160, ZNF441, ZNF546, ZNF596, ZNF740, ZNF763, ZNF83, ZSCAN30
